positive regulation of oocyte development (GO:0060282)
Mus musculus, miEAA, GO Annotations indirect mature

microRNAs (4):
- mmu-miR-297a-5p
- mmu-miR-1251-5p
- mmu-miR-26a-5p
- mmu-miR-760-5p
